Organism: Homo sapiens
Source: Enrichr library MAGNET 2023
Set type: genes differentially expressed in disease samples or models against controls
Resource: https://magnet-winterlab.herokuapp.com/

Genes (191):
RWDD1, SH3PXD2B, GPX3, CD52, EDF1, LYPLA2, NAAA, NGDN, TPD52, SEMA4A, PSMA4, ANXA5, CD101, HCST, CRLF2, ARPP19, DEDD2, SEC11A, LGALS1, CCL5, PHLDA1, TOR2A, SDF4, TYROBP, SHISA5,
POLR2L, MRPL14, TOMM6, PFKFB4, UQCRQ, RPL37A, TGFBI, RPS21, KCTD17, CORO1A, ROMO1, DAP, DCTPP1, TALDO1, ATOX1, RPL24, CDK16, POLR2A, RPL38, NPC2, RBFA, COX6B1, RALA, ARRDC4, SSR4,
NEAT1, PGAP2, FCER1G, FOS, CRIPT, RPL41, PSAP, FCRLB, NDUFB10, DSTN, NHP2, ELOF1, S100A11, CCND2, FDFT1, BAG1, NDUFA2, ABR, IL1RN, RPS25, MRPL54, CIB1, IMPA2, NDUFA9, FUNDC2,
KRT19, FNBP1, PSMD13, PCBP2, PGP, GLTP, GLRX, NAP1L1, PTMA, SAMD1, S100A13, CTSS, ABHD8, SREBF2, ATP6V0E1, COX7B, FASN, NME1, SERF2, RPS3, GM2A, HMGA1, PIM1, TRAPPC1, RPS9,
RPS4X, KLF10, CLEC7A, BOLA2, TRAPPC6A, UCP2, RPS8, CLEC6A, GTF2F1, GDF15, CELF4, MYH9, MPEG1, ANXA4, RPL23A, YBX1, ATP5ME, B3GNT8, TMEM134, CALM3, ITGAX, CSTB, DDX21, TMSB10, PMVK,
CLPB, LGALS3, ID1, ATP5F1E, COX4I1, RUNX2, NDUFA1, NEDD8, CXCL2, SNRPD2, SULF2, NUCB1, RAMP1, FTH1, MICAL1, GSN, DAG1, B4GALNT1, GSTO1, LCP1, PPIA, CORO2A, AP2B1, APRT, LSR,
CARHSP1, DGAT2, TRAPPC2L, NDUFA10, PREX1, RPL27A, NDUFS6, SH3BGRL3, PSD4, RAB5C, HCFC1R1, GPR18, PGLS, EIF1AD, NANS, RFTN1, IER2, DPM3, MYL6, PSMC3, CAPNS1, PLXND1, DBI, RPS18, CSRNP1,
FUCA1, B2M, LAMP1, ELANE, RPS11, COX6C, LSM4, CTSA, NDUFA3, PTMS, DHCR24, PDXK, TMSB4X, PIGT, RPLP0, MYL12B

Gene list: Shared 10 Lavin Et Al. 2014
